Organism: Rattus norvegicus
Source: Rat Genome Database disease ontology annotations
Evidence codes: ISO sequence orthology; ISS sequence or structural similarity

Genes annotated directly (3):
- Cacna1s (calcium voltage-gated channel subunit alpha1 S): ISO from ClinVar PMID:10590402; ISO from CTD PMID:11912116; ISO PMID:7847370; 1 more
- Kcne3 (potassium voltage-gated channel subfamily E regulatory subunit 3): ISO PMID:11207363
- Scn4a (sodium voltage-gated channel alpha subunit 4): ISO from ClinVar PMID:10534266; ISO from CTD PMID:11912116; ISS from MouseDO

Further genes annotated to more specific terms (3):
Clcn1 RT1-CE13 Slc25a26

Disease: hypokalemic periodic paralysis
An autosomal dominant familial disorder characterized by recurrent episodes of skeletal muscle weakness associated with falls in serum potassium levels. The condition usually presents in the first or second decade of life with attacks of trunk and leg paresis during sleep or shortly after awakening. Symptoms may persist for hours to days and generally are precipitated by exercise or a meal high in carbohydrates. (Adams et al., Principles of Neurology, 6th ed, p1483)
Identifier: DOID:14452
Synonyms: familial hypokalemic periodic paralysis; familial periodic paralysis; HOKPP; HYPOKPP; HYPOPP; Periodic Paralysis- Hypokalemics
Parent terms: is a familial periodic paralysis
Child terms with annotated genes: Hypokalemic Periodic Paralysis, Type 2 (1); Hypokalemic Periodic Paralysis, Type 1 (4); Thyrotoxic Periodic Paralysis (2)
